onion stage spermatid
Drosophila melanogaster, Alliance of Genome Resources curated wild-type expression

A round spermatid containing a spherical Nebenkern with an onion-like arrangement of mitochondrial material. The axoneme begins to grow out from the basal body inserted at the base of the nucleus and the Golgi complexes have fused to form the acroblast and acrosomal granule located at the apical side of the nucleus, opposite the basal body. There is a prominent protein body in the nucleus.

Identifier: FBbt:00004945
Parent terms: is a spermatid
Child terms with annotated genes: Nebenkern (4)

Genes expressed here (7):
- blanks (blanks): (adult stage, immunohistochemistry) PMID:21300896
- eIF4E3 (eukaryotic translation initiation factor 4E3): (adult stage, immunohistochemistry) PMID:22833128
- alphaCOP (Coat Protein (coatomer) alpha): (spermatogenesis, immunohistochemistry) PMID:22553212; (adult stage, immunohistochemistry) PMID:22553212
- gammaCOP (Coat Protein (coatomer) gamma): (adult stage, immunohistochemistry) PMID:22553212; (spermatogenesis, immunohistochemistry) PMID:22553212
- Zw10 (Zeste-white 10): (spermatogenesis, immunohistochemistry) PMID:8794856; (adult stage, immunohistochemistry) PMID:8794856
- glob3 (globin 3): (adult stage, RNA in situ) PMID:22429626
- glob2 (globin 2): (adult stage, RNA in situ) PMID:22429626

Further genes annotated to more specific terms (4):
- CG10748 (uncharacterized protein)
- fzo (fuzzy onions)
- sea (scheggia)
- ifc (infertile crescent)
